# primary ciliary dyskinesia 26

Organism: Xenopus laevis
Source: Alliance of Genome Resources disease annotations
Evidence codes: IEA electronic annotation

A primary ciliary dyskinesia that is characterized by autosomal recessive inheritance with inner and outer dynein arm defect, neonatal respiratory distress, recurrent upper and lower airway disease, bronchiectasis, and variable occurence of laterality defects and has material basis in homozygous or compound heterozygous mutation in the C21ORF59 gene on chromosome 21q22.

Associated genes (2):
- cfap298.S (cilia and flagella associated protein 298 S homeolog): implicated via orthology, IEA based on CFAP298 (Hsa)
- cfap298.L (cilia and flagella associated protein 298 L homeolog): implicated via orthology, IEA based on CFAP298 (Hsa)

Identifier: DOID:0110627
Synonyms: CFAP298-RELATED DISORDERS; CILD26; primary ciliary dyskinesia 26 with or without situs inversus
Parent terms: is a primary ciliary dyskinesia
